DAPP1
Homo sapiens, Harmonizome dataset Pathway Commons Protein-Protein Interactions

dual adaptor of phosphotyrosine and 3-phosphoinositides.  (NCBI Entrez Gene Database, 27071)

Link: http://www.ncbi.nlm.nih.gov/gene/27071
Set type: interacting protein
Association: protein-protein associations from low-throughput or high-throughput protein-protein interaction data
Measurement: association by data aggregation

Genes (55):
SRC, SYK, IGKV4-1, CBLB, HSD3B7, ERBB3, CSF2RB, BLNK, JAK2, IGLC1, IGKV1-5, PECAM1, CD79A, RPL23, LRRK2, PLCG1, SOS1, SH3KBP1, FYN, HSPA1B, HCK, SHC1, IGLC3, IGKC, INPP5D,
FGR, ITPR1, GRB2, CD84, CSF2, ITPR2, INPPL1, NFATC1, YES1, IGLC6, LYN, PLCG2, SH2D1B, CD79B, PTPN18, LCK, CBL, PIK3CA, IGHD, TGFB1I1, CSF2RA, PIK3R1, IGHM, FCHSD2, BLK,
MAP4K1, IGLC2, MAP3K1, ITPR3, BTK
